Organism: Drosophila melanogaster
Source: TFLink, small- and large-scale evidence

Targets (7):
- Kif3C (Kinesin family member 3C)
- CG32017 (uncharacterized protein)
- RpS3A (Ribosomal protein S3A)
- Chchd2 (Coiled-coil-helix-coiled-coil-helix domain containing 2)
- RpS5a (Ribosomal protein S5a)
- fray (frayed)
- Regnase-1 (Regnase 1)

Transcription factor: caup (caupolican)
